# regulation of leukocyte degranulation

Organism: Homo sapiens
Source: Harmonizome dataset GO Biological Process Annotations 2025
Set type: biological process
Association: gene-biological process associations from curated gene annotations
Measurement: association by literature curation

Any process that modulates the frequency, rate, or extent of leukocyte degranulation. (Gene Ontology, GO_0043300)

Genes (7):
ADGRE2, FERRY3, FES, LYN, STXBP2, SYK, UNC13D

Link: http://amigo.geneontology.org/amigo/term/GO:0043300
